copper ion binding
Dictyostelium discoideum, Gene Ontology annotations

Binding to a copper (Cu) ion.

Identifier: GO:0005507
Synonyms: copper binding
Parent terms: is a transition metal ion binding
Aspect: molecular function
Evidence codes: IBA biological aspect of ancestor; IEA electronic annotation; ISS sequence or structural similarity

Genes annotated directly (5):
- commd1 (COMM domain-containing protein 1): enables, ISS
- cox1/2: enables, IEA
- cox11 (cytochrome c oxidase assembly protein): enables, IEA; ISS
- DDB_G0287411 (hypothetical protein): enables, IEA
- DDB_G0288831 (hypothetical protein): enables, IEA

Genes annotated directly: enables, IEA; IBA (8):
- sodB (superoxide dismutase)
- atp7a (P-type ATPase)
- ccs (copper chaperone for superoxide dismutase)
- sodE (superoxide dismutase)
- sodF (superoxide dismutase)
- sodC (superoxide dismutase)
- sodD (superoxide dismutase)
- sodA (superoxide dismutase)

Genes annotated directly: enables, IBA (4):
cutc DDB_G0269590 DDB_G0273235 DDB_G0273675
